# Endothelial cells, Kidney

Organism: Homo sapiens
Source: ScType database
Tissue: Kidney

Expressed markers (13):
- ADGRL4 (adhesion G protein-coupled receptor L4)
- CD93 (CD93 molecule)
- EMCN (endomucin)
- ENG (endoglin)
- KDR (kinase insert domain receptor)
- MMRN1 (multimerin 1)
- NOTCH4 (notch receptor 4)
- PECAM1 (platelet and endothelial cell adhesion molecule 1)
- PLAC8 (placenta associated 8)
- PLVAP (plasmalemma vesicle associated protein)
- TEK (TEK receptor tyrosine kinase)
- TGFBR2 (transforming growth factor beta receptor 2)
- VWF (von Willebrand factor)
